Organism: Drosophila melanogaster
Source: Gene Ontology annotations
Aspect: cellular component
Evidence codes: ISS sequence or structural similarity; NAS non-traceable author statement

Genes annotated directly (2):
- Vps4 (Vacuolar protein sorting 4): part of, NAS PMID:25486452; ISS
- Vta1 (Vesicle trafficking 1): part of, NAS PMID:25486452; ISS

GO term: ESCRT IV complex
An ESCRT complex that has AAA-ATPase activity and is involved in ESCRT-mediated intralumenal vesicle formation and the final stages of cytokinesis. The complex catalyzes disassembly of the ESCRT III filament around the neck of the budding vesicle in an ATP-driven reaction, resulting in membrane scission and recycling of the ESCRT III components back to the cytosol. In yeast, it is formed by the AAA ATPase Vps4 and its cofactor Vta1.
Identifier: GO:1990621
Synonyms: ESCRT-IV
Parent terms: is a ESCRT complex; is a membrane protein complex; is a ATPase complex; part of endosome membrane
